gastric antral vascular ectasia
Homo sapiens, Rat Genome Database disease ontology annotations

A distinct vascular lesion in the PYLORIC ANTRUM that is characterized by tortuous dilated blood vessels (ectasia) radiating outward from the PYLORUS. The vessel pattern resembles the stripes on the surface of a watermelon. This lesion causes both acute and chronic GASTROINTESTINAL HEMORRHAGE.

Identifier: DOID:2493
Synonyms: Antral Vascular Ectasia; Antral Vascular Ectasias; Watermelon Stomach; Watermelon Stomach Disease
Parent terms: is a capillary disease; is a angiodysplasia; is a stomach disease
Evidence codes: EXP inferred from experiment

Genes annotated directly (1):
- CTC1 (CST telomere replication complex component 1): EXP from CTD PMID:22267198
